# cerebellar ataxia type 43

Organism: Caenorhabditis elegans
Source: Alliance of Genome Resources disease annotations
Evidence codes: IEA electronic annotation

An autosomal dominant cerebellar ataxia characterized by adult-onset, slowly progressive, gait and limb ataxia, often associated with peripheral neuropathy typically affecting the motor system that has material basis in heterozygous mutation in MME on chromosome 3q25.2.

Associated genes (1):
- nep-2 (Neprilysin-2): implicated via orthology, IEA based on MME (Hsa)

Identifier: DOID:0111745
Synonyms: SCA43; spinocerebellar ataxia 43
Parent terms: is a autosomal dominant cerebellar ataxia
